Organism: Homo sapiens
Source: ChEA3 tissue library, retina
Content: genes co-expressed with the factor in samples of this tissue

Co-expressed genes (300):
ZNF329, ZNF461, ZNF649, ZNF181, ZNF615, GOSR1, ZNF570, ZNF555, ZNF136, ZNF616, ZNF274, ZNF614, ZNF763, ZNF211, ZNF567, ZNF565, ZNF304, ZNF433, TMEM170A, ZNF264, ZNF558, ZNF227, CCNB3, RFPL2, ZNF225,
ZNF568, ZNF155, ZNF222, ZNF253, ZNF224, ZNF546, ZFP14, ZNF112, ZNF350, ZNF836, ZNF417, ZNF583, ZNF776, TADA2A, PEX11A, ZNF791, MUPP, ZNF180, ZNF790, ZNF737, ZNF529, ZNF134, ZNF700, ZNF24, ZNF334,
ZNF841, ZNF343, TM2D3, ZNF404, CTD-2245F17.3, LLNLF-187D8.1, ZNF223, ZNF420, ZNF569, DYRK1A, ZNF627, PCMTD2, ZNF606, ZNF613, ZNF587, ZNF419, CTD-2114J12.1, TSPAN31, TTLL9, NEXMIF, ARMCX5, ELP2, RP11-288C17.1, ZNF626, C17orf75,
ZNF534, METTL16, CBFA2T2, C21orf91, ZNF160, FRMD7, RP11-439M15.1, ZNF260, SNRPEP5, ZNF491, ZNF549, ZNF226, HSDL1, ZNF816, ZNF844, LRRC37B, ZNF14, ZC3H12B, STAG2, GS1-388B5.3, DCAF8L1, TRAJ51, TAB3P1, ZNF799, ZNF607,
CRYZL1, ZNF577, ZNF132, ZNF559, ZNF175, ZNF285, ZNF671, ZFP30, AKTIP, ZNF30, ZNF599, ARPIN, RNMT, AMZ2P1, ZNF23, ZNF573, CIMIP6, ZNF780B, MOGAT1, RGPD6, ZNF416, TMEM231, F11, RNF212, VN1R1,
ZNF302, MIS12, CARD8, PIK3C3, EPPIN-WFDC6, FAM217B, NXF2, AC074141.3, AMY2A, ST13, RBM11, TAF1, ZNF20, MORC3, ZNF133, ZNF840P, CEP63, GDPD1, SLC9C2, CTB-10G5.1, DEFA11P, ZNF283, ZNF234, OR13K1P, ZNF320,
ALAS2, MAN1A2P1, CABS1, RP11-353J17.3, SPOP, OR5M14P, ZFP1, RTP1, C20orf173, RFPL3, AP000275.64, USP51, CASC3, ZNF765, ZNF550, OR7E97P, RP11-53I6.1, RP11-266I3.9, RP11-472G23.3, ZNF439, RP11-927P21.12, AC006133.3, ZSWIM3, AC084219.2, VWA3A,
SS18L1, ZNF83, HEMK2, ZNF397, NLRP2, MTND2P40, RBPJP7, ZNF8, OIT3, SYNRG, RP11-272P10.3, LL22NC03-30E12.11, RBM22P7, DEFT1P, RETNLB, CYB5AP4, RP11-572P18.2, OR4A13P, RP11-51L5.1, OR5AU1, ZNF443, AC098592.6, RP11-286H14.2, RP11-468N14.12, SPATA31F2P,
ZNF735, CBY1, RP11-294C11.11, ZNF426, RP11-97I14.1, ZNF578, CRNKL1, RP11-421H10.2, CH507-145C22.2, TRAV8-1, RP11-774G5.1, CTD-2335L22.6, OR8C1P, PHB1P14, RP11-289E15.1, GNPATP, CST11, DAZ2, TAF9P1, TAF9P2, NCR2, AC097463.1, KRTAP6-2, RP11-497J7.1, KIR3DP1,
FRMD1, RPTN, TUBD1, OR5AK2, OR7D4, ZBTB33, AQP8, UQCRHP1, METTL8P1, AGXT2, MTND4P16, RP5-1059H15.1, CLEC20A, OTOL1, IGHVII-15-1, HMGN1, KRT77, RSPH14, KRTAP11-1, SSR1P1, XCL1, RP11-12D24.6, RP11-728C8.1, RPL12P22, DPPA3P2,
RP11-796L2.1, IGHV3-62, RP11-12D5.6, OR11I1P, CDY5P, CDY9P, IGHV3-42, OR14I1, RP11-217F16.1, MRPS33P3, MTCO3P20, MBL3P, XKRY, OR5F1, BMS1P9, MROH8, CTA-369K23.1, MTHFD2P4, ZNF45, FADS2B, TRIM77BP, OR4K12P, CRP, GABRQ, FBXO39,
C22orf39, CTD-2267G17.2, OR8S21P, RP11-589F4.2, USP17L23, GPRASP3, RP11-629O19.1, IGHV3-29, RP11-587P21.1, RP11-397D21.1, RP11-844G16.1, OR7E108P, SLC17A2, TRAV34, KRTAP20-3, SNRPGP16, AK6P2, OR7A3P, RBMY1F, SLC22A10, OR4X2, RBM11P1, RP11-1267H10.3, MTCO1P52, PAGE2

Transcription factor: ZNF230 (zinc finger protein 230)
